# GOMF_PHOSPHOLIPASE_A2_INHIBITOR_ACTIVITY

Organism: Mus musculus
Source: MSigDB 2026.2.Mm, GO molecular function

phospholipase A2 inhibitor activity

Members (5):
Anxa3, Anxa8, Anxa1, Ppt1, Anxa2

Exact source: GO:0019834
